GW3965
Homo sapiens, DGIdb

Targets (6):
- EHMT2 (euchromatic histone lysine methyltransferase 2): DTC
- KAT2A (lysine acetyltransferase 2A): DTC
- NR1H2 (nuclear receptor subfamily 1 group H member 2): agonist; DTC, GuideToPharmacology
- NR1H3 (nuclear receptor subfamily 1 group H member 3): agonist; DTC, GuideToPharmacology
- RECQL (RecQ like helicase): DTC
- VDR (vitamin D receptor): DTC
